Organism: Sus scrofa
Source: Gene Ontology annotations
Aspect: biological process
Evidence codes: IBA biological aspect of ancestor

Genes annotated directly (1):
- SLC29A2 (solute carrier family 29 member 2): involved in, IBA

GO term: guanine transport
The directed movement of guanine, 2-amino-6-hydroxypurine, into, out of or within a cell, or between cells, by means of some agent such as a transporter or pore.
Identifier: GO:0015854
Parent terms: is a purine nucleobase transport
Child terms with annotated genes: guanine transmembrane transport (1)
